Organism: Xenopus laevis
Source: Alliance of Genome Resources disease annotations
Evidence codes: IEA electronic annotation

Associated genes (1):
- ift172.L (intraflagellar transport 172 L homeolog): implicated via orthology, IEA based on IFT172 (Hsa)

Disease: retinitis pigmentosa 71
A retinitis pigmentosa that has material basis in mutation in the IFT172 gene on chromosome 2p23.
Identifier: DOID:0110363
Synonyms: RP71
Parent terms: is a autosomal recessive disease; is a retinitis pigmentosa
